glycine transmembrane transporter activity (GO:0015187)
Homo sapiens, miEAA, GO Annotations indirect mature

microRNAs (123):
- hsa-let-7b-5p
- hsa-miR-103a-3p
- hsa-miR-1226-3p
- hsa-miR-1227-3p
- hsa-miR-1228-5p
- hsa-miR-124-3p
- hsa-miR-1281
- hsa-miR-1295b-3p
- hsa-miR-143-5p
- hsa-miR-148b-3p
- hsa-miR-155-5p
- hsa-miR-15a-3p
- hsa-miR-16-5p
- hsa-miR-1827
- hsa-miR-185-5p
- hsa-miR-18a-5p
- hsa-miR-193b-5p
- hsa-miR-203b-3p
- hsa-miR-2116-3p
- hsa-miR-219a-1-3p
- hsa-miR-221-3p
- hsa-miR-26b-5p
- hsa-miR-30a-5p
- hsa-miR-30c-5p
- hsa-miR-3122
- hsa-miR-3147
- hsa-miR-3170
- hsa-miR-3176
- hsa-miR-329-3p
- hsa-miR-335-5p
- hsa-miR-3616-3p
- hsa-miR-362-3p
- hsa-miR-3661
- hsa-miR-3671
- hsa-miR-3689d
- hsa-miR-377-5p
- hsa-miR-381-5p
- hsa-miR-3913-5p
- hsa-miR-3922-3p
- hsa-miR-3929
- hsa-miR-3941
- hsa-miR-3944-5p
- hsa-miR-4259
- hsa-miR-4306
- hsa-miR-4428
- hsa-miR-4436b-3p
- hsa-miR-4463
- hsa-miR-4478
- hsa-miR-450a-1-3p
- hsa-miR-4530
- hsa-miR-4537
- hsa-miR-455-3p
- hsa-miR-4632-5p
- hsa-miR-4644
- hsa-miR-4649-3p
- hsa-miR-4649-5p
- hsa-miR-4691-5p
- hsa-miR-4717-5p
- hsa-miR-4719
- hsa-miR-4722-5p
- hsa-miR-4733-3p
- hsa-miR-4733-5p
- hsa-miR-4747-5p
- hsa-miR-4756-3p
- hsa-miR-4757-5p
- hsa-miR-4768-3p
- hsa-miR-4778-3p
- hsa-miR-485-5p
- hsa-miR-492
- hsa-miR-500a-5p
- hsa-miR-5186
- hsa-miR-5193
- hsa-miR-5196-5p
- hsa-miR-550b-2-5p
- hsa-miR-5704
- hsa-miR-571
- hsa-miR-603
- hsa-miR-606
- hsa-miR-6086
- hsa-miR-6134
- hsa-miR-631
- hsa-miR-634
- hsa-miR-6499-3p
- hsa-miR-6507-5p
- hsa-miR-6513-5p
- hsa-miR-6516-5p
- hsa-miR-660-3p
- hsa-miR-665
- hsa-miR-6729-5p
- hsa-miR-6735-5p
- hsa-miR-6744-3p
- hsa-miR-6746-5p
- hsa-miR-6749-3p
- hsa-miR-6767-3p
- hsa-miR-6771-5p
- hsa-miR-6791-3p
- hsa-miR-6792-3p
- hsa-miR-6808-5p
- hsa-miR-6825-5p
- hsa-miR-6829-3p
- hsa-miR-6840-3p
- hsa-miR-6851-5p
- hsa-miR-6855-5p
- hsa-miR-6872-3p
- hsa-miR-6875-3p
- hsa-miR-6878-3p
- hsa-miR-6879-5p
- hsa-miR-6880-5p
- hsa-miR-6881-3p
- hsa-miR-6884-5p
- hsa-miR-6890-5p
- hsa-miR-6893-5p
- hsa-miR-7-5p
- hsa-miR-7160-5p
- hsa-miR-767-5p
- hsa-miR-7843-5p
- hsa-miR-7847-3p
- hsa-miR-8485
- hsa-miR-877-3p
- hsa-miR-887-5p
- hsa-miR-922
- hsa-miR-92a-3p
- hsa-miR-940
